Set: Myotonia congenita autosomal recessive
Species: Homo sapiens
Database: Enrichr library Rare Diseases AutoRIF ARCHS4 Predictions
Set type: genes associated with a disease
Resource: https://amp.pharm.mssm.edu/geneshot/

Genes (200):
JPH1 SRPK3 SLC25A4 MYOM2 KCNJ12 ANKRD23 TNNC1 APOBEC2 ESRRA SMPX SPEG GAMT CLTCL1 MYH7 MACROD1 MFN2 AMPD1 PEBP4 FITM1 TRIP10 RPL7P3 ART3 SMYD1 TMEM52 LRRC39
LDHD MYBPC2 SH3BGR FHOD1 MYOZ1 COX6A2 LDB3 UCP3 MYO18B ABRA EHBP1L1 SGCG AGL MB HJV ANKRD2 MEF2D HSPB2-C11orf52 KLHL38 MUSTN1 DYRK1B USP13 CACNA1S DUSP29 SYNPO
FXYD1 FOXO4 SYNPO2L RP11-451G4.2 TMEM38A PGM1 PACSIN3 C10orf71 MYL11 CSRP3 BIN1 WDTC1 PLPP7 XIRP2 TRDN PHKA1 PDLIM3 PYGM DYSF HSPB6 TCAP MYPN ASB10 ACHE ACTN3
GYS1 SGCA NFE2L1 RBM24 PPP1R3C ADSS1 ART1 PROB1 LRRC2 CAND2 TMOD4 PADI2 PGAM2 NEB TNNT3 CLIC5 SNTA1 STYXL2 SCN4A TPM2 TNNI1 CACNG1 PFKM DCAF6 CORO6
NT5C1A SEMA6C MYOM1 PPDPFL CASQ1 CACNB1 MSS51 TNNT1 SYPL2 DVL1 ZBTB47 KIF1C FBXO40 MYH2 CH17-472G23.4 ZNF710 ZNF865 ABLIM2 RPL3L DHRS7C STAC3 MYBPC1 PERM1 MYADML2 MYF6
RAD23A NRAP TRIM54 ACTN2 WI2-1896O14.1 LMOD2 RYR1 PTP4A3 ACTA1 PRKAG3 RNF123 SRL JPH2 ZNF646 DNASE1L1 SYNM MYO18A SMTNL2 YBX3 TCEA3 CPTP SHISA4 FHL1 KLHL40 UNC45B
LRRC14B RXRA MYLK2 PRKACA RP11-766F14.2 CMYA5 ALPK3 FBP2 DMPK SLN OBSCN DUSP13B MYH1 PLEKHM2 TXLNB PPP1R3A CALML6 KLHL41 VGLL2 MYOZ3 ATP2A1 CKM CKMT2 ASB15 SMTNL1
TNNI2 ENO3 KBTBD12 FYCO1 TNNC2 CLCN1 RASA4B COQ8A CTDNEP1 OGDH MAPK12 MYL1 PFKFB1 FHL3 SMCO1 LRRC20 YIPF7 SVIL ASB2 CA3 FLII MYOT MYOM3 RTN2 CAVIN4
